Organism: Homo sapiens
Source: ChEA3, Enrichr query co-occurrence library
Content: the 300 genes that most often appear with the factor in gene lists submitted for enrichment analysis

Co-occurring genes (297):
TFAP2B, SLC6A2, CACNA1A, TFAP2A, CDH19, ISL1, NRXN1, CSMD1, LPAR1, LRP1B, SATB2, EBF1, FEZF2, NEUROD1, BDNF, LGALSL, PITX2, NXPH1, OTX2, TBR1, TBX15, RBFOX1, RIMS1, DPP10, TAC1,
ZIC1, GRIK5, OSER1, EN1, CHD6, BCL11A, PAX6, SLITRK1, PAX3, ONECUT1, LHX2, LHFPL3, RGS18, CADPS2, UNC5D, LHX8, ADCYAP1, POU3F3, ZIC4, ESRRG, CUX2, PAX7, MEIS2, PCDH8, NR4A2,
DGKB, BARHL2, ZBTB16, NRN1, SORCS3, PLPPR3, LHX9, POU3F2, FOXB1, FOXG1, LHX5, NEGR1, PRDM16, OPCML, CCK, IRX1, TBX5, EOMES, LRRC4C, PAX5, DLK1, ASCL1, EGR2, SOX11, NR2F2,
DLEC1, LMX1A, CPAMD8, NELL1, CBLN2, EPHA5, MAFB, SOX5, CELF4, EMX2, CYP21A2, DLX1, TBX3, CDH8, POU4F1, ROBO1, TRHDE, TENM2, PPARG, CADM2, BHLHE22, EN2, SALL3, NR5A1, EPHA7,
POU4F2, RORA, LRFN5, CSMD3, PAX2, TINAGL1, CNTN5, PHACTR1, EBF2, RSPO2, EGR1, KCNQ5, CNTNAP2, CNTN4, SP8, GATA3, MEIS1, ONECUT2, CBLN1, RELN, PCDH9, BRINP3, FOXA2, MECOM, CPA4,
PDZRN3, TRPM2, KLHL1, NFIA, PXDN, PAX9, MEF2C, POU6F2, MPP2, GABRA5, CACNA1E, KCNC2, BCL11B, CYP26A1, NCKAP5, TMEFF2, TCERG1L, RFX4, OTX1, CARTPT, ELAVL4, NR2F1, SNTG1, NCOA3, GBX2,
DMRTA2, ADGRL3, SPOCK3, TAFA2, EYA1, ALX4, PRDM8, NPTX2, DLGAP2, FOXA1, ZIC2, SIX3, MYOM2, NKAIN2, TWIST1, KCNMA1, CDH18, EPHA6, NOL4, PAX1, RALYL, PHOX2B, GSX1, TAFA1, EPHA3,
DCC, ADGRB3, GAD1, DDX11, FOS, GRIN2A, PTPRN2, ST18, MSC, RPRM, NRXN3, OTP, PTP4A3, OLFM3, SOX2, GLRA2, HCN1, ADCY8, TMEM132D, GRID2, PCDHGA5, OLIG3, ADARB2, THSD7B, BRINP2,
ESR1, TBXT, MME, TNR, MRTFA, FOXP2, NEUROD6, SLC17A6, SALL1, SOX9, PCDH17, ROBO2, WT1, ASIC2, GATA4, CNIH3, NPPC, GRM3, CNTN6, DLX5, EYA4, PRDM1, LHX1, KCNH7, BRINP1,
LUZP2, HS3ST2, ANK1, FGFR1, NR2E1, AURKB, CA4, IRX4, WNT5A, ADRA1D, RORB, SPHKAP, LYPD1, GAD2, SHOX2, SLITRK3, PCDH7, GRM7, BHLHE40, TENM4, ALDH1A2, SIM1, SV2C, HTR1A, NPRL3,
BMP2, SOX17, SLC12A5, LRRC7, KCNQ1, ARPP21, RSPO3, CACNA2D3, EDNRB, PDE10A, GLIS3, STMN2, DLX6, NTM, KCNJ2, THRB, KCNH8, NFIB, MOCOS, S100G, UNCX, CYP26B1, LRRTM1, EBF3, FOXC1,
TFAP2C, PTPRT, KIAA1217, PCDH10, ELAVL2, GABRB3, PCDHB16, SOX14, ALX1, CDH9, CDH12, CA10, PKHD1, FUT9, IGSF21, GALNT9, TSHZ3, SYT1, FGF12, PLXNA2, COLEC11, DLX2

Transcription factor: TFAP2D (transcription factor AP-2 delta)
